Congenital anomalies of muscle, tendon, fascia, and connective tissue
Homo sapiens, Enrichr library PheWeb 2019

Set type: genes mapped to variants associated with a trait
Resource: http://pheweb.sph.umich.edu/

Genes (20):
- ABHD17A (abhydrolase domain containing 17A, depalmitoylase)
- ACSF3 (acyl-CoA synthetase family member 3)
- ADRB1 (adrenoceptor beta 1)
- AL355490.1
- ARHGAP19 (Rho GTPase activating protein 19)
- ARHGAP19-SLIT1 (ARHGAP19-SLIT1 readthrough (NMD candidate))
- CTC-786C10.1
- CTD-3088G3.8
- CXorf66 (chromosome X open reading frame 66)
- DDB1 (damage specific DNA binding protein 1)
- FADS2 (fatty acid desaturase 2)
- MYRF (myelin regulatory factor)
- PRKN (parkin RBR E3 ubiquitin protein ligase)
- RRP15 (ribosomal RNA processing 15 homolog)
- SLC28A1 (solute carrier family 28 member 1)
- SLFN5 (schlafen family member 5)
- THEMIS (thymocyte selection associated)
- TMEM258 (transmembrane protein 258)
- TRIM29 (tripartite motif containing 29)
- ZNF675 (zinc finger protein 675)
